imiquimod
Homo sapiens, Harmonizome dataset CTD Gene-Chemical Interactions

An imidazoquinoline that has formula C14H16N4. (Chemical Entities of Biological Interest Ontology, CHEBI_36704)

Link: http://ctdbase.org/detail.go?type=chem&acc=C056493
Set type: chemical
Association: gene-chemical associations by manual literature curation
Measurement: association by literature curation

Genes (14):
BCL2, CASP3, ITGAX, IL6, MAPK3, TIMP1, CD86, TLR7, IL12A, MAPK1, TNF, IL12B, ICAM1, MMP9
